Organism: Caenorhabditis elegans
Source: Gene Ontology annotations
Aspect: biological process
Evidence codes: IBA biological aspect of ancestor; ISS sequence or structural similarity

Genes annotated directly (1):
- sym-2 (RNA-binding protein sym-2;RRM domain-containing protein): involved in, IBA; ISS PMID:15579686

Genes annotated directly: involved in, IBA (10):
- C16A11.10 (Protein kinase domain-containing protein)
- rbm-12 (RRM domain-containing protein)
- ptb-1 (RRM domain-containing protein)
- hrpl-1 (RRM domain-containing protein)
- Y111B2A.1 (Protein kinase domain-containing protein)
- hrpf-2 (RRM domain-containing protein)
- madd-3 (Protein kinase domain-containing protein;putative dual specificity protein kinase madd-3)
- Y53G8AR.9 (C3H1-type domain-containing protein)
- hrpf-1 (RRM domain-containing protein)
- mbl-1 (Muscleblind-like protein)

Further genes annotated to more specific terms (51):
- D1037.1 (Protein SON)
- rpl-12 (Large ribosomal subunit protein uL11)
- kgb-1 (GLH-binding kinase 1)
- fubl-1 (K Homology domain-containing protein)
- K07H8.9 (K Homology domain-containing protein)
- fubl-4 (K Homology domain-containing protein)
- rbm-25 (PWI domain-containing protein;RRM domain-containing protein)
- mfap-1 (Microfibrillar-associated protein 1)
- rsp-4
- unc-75 (RRM domain-containing protein)
- rsp-6
- cdk-11.2 (Cyclin-dependent kinase 11.2)
- smu-2 (Smu-2 suppressor of mec-8 and unc-52 protein)
- sex-1 (Steroid hormone receptor family member cnr14)
- rbd-1 (RRM domain-containing protein)
- rsp-5
- mina-1 (Messenger RNA-binding inhibitor of apoptosis 1)
- rnp-8 (RRM domain-containing protein)
- rsr-1 (PWI domain-containing protein)
- hrpk-2 (KH domain-containing protein hrpk-2)
- etr-1 (RRM domain-containing protein)
- rnp-6 (Poly(U)-binding-splicing factor rnp-6)
- rbm-7 (RRM domain-containing protein)
- rsp-2
- gld-1 (Female germline-specific tumor suppressor gld-1)
- B0280.17 (K Homology domain-containing protein)
- fox-1 (Sex determination protein fox-1)
- sup-12 (RRM domain-containing protein)
- tofu-7 (K Homology domain-containing protein)
- asd-2 (K Homology domain-containing protein;RNA-binding protein asd-2)
- Y69A2AR.32 (K Homology domain-containing protein;KH domain-containing protein;Protein kinase domain-containing protein)
- spn-4 (RRM domain-containing protein)
- uaf-1
- Y57G11A.5 (RRM domain-containing protein)
- hrpk-1 (Heterogeneous nuclear ribonucleoprotein K homolog)
- fubl-3 (K Homology domain-containing protein)
- Y57G11C.36 (K Homology domain-containing protein)
- fubl-2 (K Homology domain-containing protein)
- cdk-11.1 (Cyclin-dependent kinase 11.1)
- exc-7 (RRM domain-containing protein)
- rsp-3
- jun-1 (BZIP domain-containing protein;Transcription factor jun-1)
- ccdc-55
- smu-1 (Smu-1 suppressor of mec-8 and unc-52 protein)
- asd-1 (RRM domain-containing protein)
- rnp-1 (RNA-binding protein rnp-1)
- pes-4 (K Homology domain-containing protein)
- nova-1 (K Homology domain-containing protein;KH domain-containing protein)
- mett-10 (U6 small nuclear RNA (adenine-(43)-N(6))-methyltransferase)
- E02D9.1 (K Homology domain-containing protein)
- F54D1.1 (KHDC4/BBP-like KH-domain type I domain-containing protein)

GO term: regulation of RNA splicing
Any process that modulates the frequency, rate or extent of RNA splicing, the process of removing sections of the primary RNA transcript to remove sequences not present in the mature form of the RNA and joining the remaining sections to form the mature form of the RNA.
Identifier: GO:0043484
Parent terms: is a regulation of gene expression; is a regulation of primary metabolic process
Regulates: regulates RNA splicing
Child terms with annotated genes: negative regulation of RNA splicing (1); positive regulation of RNA splicing (2); regulation of mRNA splicing, via spliceosome (49)
